VAMP4 (Homo sapiens): relations recorded in MSigDB transcription factor motif sets

VAMP4 has its expression controlled by MAZ; ZEB1.